Organism: Canis lupus familiaris
Source: Gene Ontology annotations
Aspect: molecular function
Evidence codes: IEA electronic annotation; ISS sequence or structural similarity

Genes annotated directly (1):
- ARSG (arylsulfatase G): enables, IEA; ISS

GO term: N-sulfoglucosamine-3-sulfatase activity
Catalysis of the hydrolysis of the 3-sulfate groups of the N-sulfo-D-glucosamine 3-O-sulfate units of heparin.
Identifier: GO:0033889
Parent terms: is a sulfuric ester hydrolase activity
